Gene list: DG(20:1(11Z)/20:2(11Z,14Z)/0:0)
Species: Homo sapiens
Database: Harmonizome dataset HMDB Metabolites of Enzymes
Link: http://www.hmdb.ca/metabolites/HMDB07399
Set type: metabolite
Association: protein-metabolite associations by manual literature curation
Measurement: association by literature curation

Genes (120):
KSR1 PLCD4 ARHGEF28 DGKH CHN2 PGS1 PRKCG PLCD3 PLPP3 PRKD2 CDC42BPG DAGLA STAC2 UNC13B VAV1 ARHGAP29 STAC3 LPL KSR2 ARAF CDS2 MOGAT3 LIPC PRKCH DGAT1
SGMS2 PNLIPRP3 PRKD1 BRAF PLCD1 LIPG PLPP1 DGKK DGKI SNTG1 PRKCZ DGAT2 MOGAT1 CDS1 UNC13A RASSF1 VAV3 DAGLB PLCG1 ROCK2 PNLIPRP2 TRPC6 RASGRP2 GMIP PLCB4
ROCK1 TNS2 ARHGAP45 PLCE1 PNPLA3 TRPC3 DGKG UNC13C RASGRP3 RAPGEF2 STAC PLCZ1 PLEKHM1P1 DEF8 CHPT1 PNPLA4 GAL3ST1 PDZD8 RASGRP4 PLEKHM1 MYO9B DGAT2L6 DGKB PLCG2 PRKCE
DGKE VAV2 PLPP2 RASGRP1 AWAT1 SGMS1 RASSF5 AGK CEL CIT PRKCD CDC42BPB AKAP13 ARHGEF2 AWAT2 TRPC7 PRKD3 MOGAT2 CDIPT PNLIP PNPLA2 PLCH2 PLCB3 CDC42BPA CHN1
PRKCB RAF1 MYO9A PLCB2 PLCB1 PITPNM1 LIPE PLEKHM3 DGKD PLCH1 DGKQ RACGAP1 PCYT1A PRKCA DGKA LIPF PRKCQ PNLIPRP1 DGKZ PRKCI
